Organism: Mus musculus
Source: RegNetwork

Targets (576):
Plk3, Vav1, Mbd6, Trak2, Marcksl1, Rubcn, Sstr3, Tnks, AI854703, Rnf170, Cntfr, Cyren, Tbc1d30, Yod1, Il36a, Ubtf, Appl2, Ranbp10, Gtf2h2, Saraf, Tmub2, Foxo1, Smad4, Atxn7l3, Fam53c,
Atad2b, Mthfr, Gpat3, Ndst1, Naga, Cox7a2, Tmbim6, Chmp7, Sod1, Sox11, Arhgap26, Trim71, Pak4, Atp13a2, Mup3, Skp2, Gucd1, Sema4g, Zxdb, Fam78b, Efhc1, Cd8b1, Dennd5a, Dennd4b, Esyt1,
Mup10, Mrtfb, D930048N14Rik, Sertad1, Rnf138, Rala, Trim33, Polr2g, Gad1, Mrc2, Pcdh10, Acbd4, S1pr1, Midn, Ext2, Scn3a, Gtpbp10, Chd5, Rbm41, Ip6k2, Zxdc, Psd, Ankrd13d, Cnot6, Rap2c,
Phlda2, Vstm4, Clec5a, Cblif, Kif3b, Entpd6, Zbtb44, Avl9, G6pdx, B3gnt1, Fcgrt, Igfbp5, Satb2, Bmpr1b, Stc2, Arpp21, Sesn1, Wdr45, Tor2a, Cdv3, Csnk1g1, Sp6, Prl2a1, Gigyf1, Fbxl15,
Camsap3, Gtpbp3, Tsc22d2, Trim9, Phlpp2, Sox6, Mboat1, Csk, Wiz, Smarcd1, Mapk8ip1, Stx18, Faim, Slc24a5, Ehmt2, Eml4, Rlim, Nlk, Ptprd, Tsc22d3, Rnf24, Clic5, Slc25a44, Atad5, Als2,
Iffo2, Pramel17, Adam12, Trpm1, Pogz, Magi1, Pim2, Eml6, Zscan21, Tceanc2, Obp2a, Pde1a, Tmem37, Mix23, Ajuba, Rabgap1l, Sap130, Ell, Tanc2, Nrp2, Trip12, Unc5a, Ptpn9, Otud3, Catsper4,
Rsbn1l, BC018242, Aplp1, Stradb, Mras, Mapk7, Sema5a, Reep2, Scarb2, Sfxn5, Ppm1g, Pakap, Lrrc41, Stx5a, Asprv1, Rap1b, Creld1, Pklr, Insig1, Sp1, Gria3, Mafg, Fpgs, Acsl6, Dip2b,
Tcerg1, Zfp654, Hcfc1r1, Angptl3, Camk2b, Ccni, Il17rd, Hnf1b, Szrd1, Mdga1, Add2, Men1, BC026590, Mup20, Smagp, Spats2l, Usf3, Lmtk2, Dglucy, Dusp16, Adgrd1, Furin, Ttc9c, Gabpb2, Hip1r,
Galnt10, Aars2, Reep1, Skida1, Lsm10, Dcun1d5, Raet1d, Rarg, Ubap2l, Ebf3, Sbf1, Mup11, Ssbp4, Dot1l, Ppp1r12c, Lalba, Ugcg, Tmem50b, Hexa, Cachd1, Scfd2, Trim66, Dnaaf8, H2ax, Ecm1,
Nemp1, Cmtm4, Lyrm1, Atosb, P4ha2, Ldah, Dlc1, Fscn1, Shisal1, Slco2b1, Bhlha9, Fcgbp, Klhdc3, Tmem132a, Tmed8, Cct3, Hic2, Gsk3a, Cacna1e, Scml2, Cecr2, Pea15a, Mup4, Chl1, Nav2,
Atg4a, Rab43, Tfap2b, Mup5, Rnf2, Tmem254, Prdm1, Apba1, Cdkn1b, Rab5c, Sema4b, Lgalsl, Bhlhe22, Usp28, Gal3st3, Itga3, Ttll3, Cxadr, Slc19a2, Clip4, Calr, Stard3, Abcb9, Lrrn3, Srl,
Snx12, Plcl2, Esyt2, Extl2, Cst6, Mlec, Kcnn1, Gpx3, Mapk9, Slc12a4, Tmem270, Gprasp1, Neurod2, Psca, Sstr1, Atxn7l2, Blmh, Adora1, Calcr, Ube2z, Spns3, Plod2, Hbp1, S100a13, Pla2g4e,
Per1, Apcdd1, Slc25a39, Nup210, Dnaja2, Cks1b, Calhm4, Tmem178b, Il4, Git1, Fut9, Map3k12, Dusp8, Atp5f1e, Ppp2r2d, Per2, Adcyap1r1, Uba7, Vxn, Chtf8, Zfp148, Fbxl19, Sack1f, AI464131, Trpc4ap,
Tmem9, Ahcyl1, Ubap2, Med13, Sfrp1, Myog, Vps4a, Chmp4b, Tet3, Tmem209, Epha8, Ntn3, Matr3, Hdgfl3, Efnb1, Gli3, Coq9, Plcxd3, Krtdap, Nsd2, Cadm3, Iqsec2, Med8, Arel1, Fam78a,
Klhl1, Bahd1, Trim46, Fbxo38, Pskh1, Tspan17, Dcbld2, Rab5b, Tln1, Amotl2, Dus2, Sbk1, Samd4b, Slc12a6, Il15ra, Snhg11, Riox1, Rreb1, Sptlc2, Itsn1, Pdgfra, Plin2, Top1, Med4, Fam168a,
Nefm, Jagn1, Igf2bp1, Kif21b, Arid5a, Gba2, Lypla2, Ankrd52, Smad3, Il1r1, Nsd1, Lhpp, Ark2c, A530095I07Rik, Diaph1, Erc2, Elavl1, Lox, Dyrk2, Acvr1b, Mrpl45, Kdm2a, Fbln5, Smtnl2, Pigs,
Tcf7, Bcl2l11, Dpp10, Neurod1, Dnajb2, Ptgfrn, Upf2, Mtmr14, Nr6a1, Castor2, Dnajb12, Polr2c, Clmn, Tspoap1, Ptprf, Cpeb1, Htra3, Birc5, B3gnt5, Mnt, Klf6, Rc3h2, Cyb561d1, Aars1, Arid2,
Khdrbs3, Fgfr3, Arhgap44, Slc22a7, Tex48, Ube2k, Cited4, Gm15417, Ccdc28a, Lpar3, Dmrtb1, Pim1, Gtf2b, Il21r, Net1, Ankzf1, Nfxl1, Rasa1, Tnfrsf19, Slc34a2, Ssh2, Nell2, Cnga4, Mphosph10, Mapkapk2,
Mxi1, Adam19, Slc41a1, Cdc5l, Dagla, Mmp16, Sh3bp5l, Pfkl, Osr1, Taok1, Edar, Ubr1, Son, Cplx3, Apbb2, Trip10, Adm, Bbc3, Sema5b, Mup1, Pcgf5, Bacc1, Cdkal1, Itpr2, Hacl2,
Tmem216, Itpka, Atxn1l, Rasl10b, Smarcc1, Dtna, Usp19, Kcnip1, Fam107b, Lrfn2, Dlgap4, Otud5, Tfap2d, Btaf1, Dgkk, Ptprt, Rnf11, Fzd5, Chst11, Sh2d2a, Tspan14, Mon2, Usp2, Klhdc9, Has3,
Spcs3, Hic1, Tmem229b, Cdx2, Smad5, Ammecr1, Matn3, Rap1a, Gnl1, Ttll4, Nfib, Snn, Dock3, Spata2, Kmt5c, Eda, Tmem161b, Nit1, Nectin2, Wdtc1, Phf20, Eml3, Ly6g6c, Sptbn4, Xpo7,
Chrd, Sema4a, Anks1, Trp53inp1, Taf5, Npat, Bcl2l2, Angel1, Ccdc120, Kcnk2, Mapk14, Aifm3, Mboat7, Tmem121b, Lpl, Prpf19, Acan, Mup2, Rapgef2, Nek9, Agpat3, Pde2a, Map3k10, Lmbr1l, Tmem151a,
Rab4b, Ppp4r1, Zmym3, Phf23, Kctd21, Ybx2, Mex3a, Vgll3, Nfat5, Pcbp2, Gpsm3, Clcn3, Eif2ak4, Prss8, Ogt, Dcaf11, Dcbld1, Frem2, Bsn, Mical2, Zer1, Pik3r1, Adcy1, Lhfpl2, Adrb2,
Colgalt1

Regulator: mmu-miR-24-3p
